Organism: Homo sapiens
Source: Harmonizome dataset GO Biological Process Annotations 2015
Set type: biological process

Genes (85):
IFNA4 TXN IFNG IFNE AVP NTRK3 SPRY2 AKAP9 TENM1 BCAR3 RIPK2 IFNA21 PDCD10 GSK3B PRKD1 AXIN1 BCL2 IFNK IFNW1 WNT5A OPRD1 TNF PINK1 PRKD2 IFNA16
WNT3A GCG VEGFA GAS6 IFNA5 FNIP1 RAPGEF3 TERF2IP PHIP IFNA17 ARAF PFN2 SNCA OSM PARK7 TEK BAG4 NTF3 AGT TGFB1 ARRB1 UCN AKT1 IFNA6 ARRB2
MIF PIK3CA SFRP2 CDC42 PAK1 MAD2L2 IFNA14 CD44 IFNA8 IFNA7 CAMK1 DOCK7 CAB39 LIF PPP1R15A ANGPT1 CREBL2 NTRK2 CAPRIN2 IFNB1 CAV1 IFNA10 SMYD3 BRAF TBK1
IL6 BDNF RAF1 HAX1 IL11 FNIP2 CSF3 ATP2B4 LATS1 GSK3A

Gene set: positive regulation of peptidyl-serine phosphorylation
Any process that activates or increases the frequency, rate or extent of the phosphorylation of peptidyl-serine. (Gene Ontology, GO_0033138)
Link: http://amigo.geneontology.org/amigo/term/GO:0033138
